Organism: Homo sapiens
Source: Harmonizome dataset COMPARTMENTS Text-mining Protein Localization Evidence Scores
Set type: cellular component
Association: protein-cellular component associations from automated text-mining of biomedical literature
Measurement: association by text-mining

Genes (24):
- TAB1 (TGF-beta activated kinase 1 (MAP3K7) binding protein 1)
- GFM2 (GTP dependent ribosome recycling factor mitochondrial GFM2)
- CELA2A (chymotrypsin like elastase 2A)
- CRYZ (crystallin zeta)
- SAR1B (secretion associated Ras related GTPase 1B)
- PERP (p53 apoptosis effector related to PMP22)
- NFYB (nuclear transcription factor Y subunit beta)
- AMY2A (amylase alpha 2A)
- ARPP21 (cAMP regulated phosphoprotein 21)
- NFYA (nuclear transcription factor Y subunit alpha)
- EFS (embryonal Fyn-associated substrate)
- ACKR5 (atypical chemokine receptor 5)
- NOD2 (nucleotide binding oligomerization domain containing 2)
- SHMT1 (serine hydroxymethyltransferase 1)
- DECR1 (2,4-dienoyl-CoA reductase 1)
- AP1M2 (adaptor related protein complex 1 subunit mu 2)
- AP2M1 (adaptor related protein complex 2 subunit mu 1)
- GSTM1 (glutathione S-transferase mu 1)
- LATS1 (large tumor suppressor kinase 1)
- GUSB (glucuronidase beta)
- FES (FES proto-oncogene, tyrosine kinase)
- ASL (argininosuccinate lyase)
- GAPDH (glyceraldehyde-3-phosphate dehydrogenase)
- G6PD (glucose-6-phosphate dehydrogenase)

Gene set: photosystem i reaction center
A photochemical system containing P700, the chlorophyll a dimer that functions as a primary electron donor. Functioning as a light-dependent plastocyanin-ferredoxin oxidoreductase, it transfers electrons from plastocyanin to ferredoxin. (Gene Ontology, GO_0009538)
